Diffusely thickened skin
Homo sapiens, Enrichr library DisGeNET

Set type: genes associated with a disease
Resource: https://www.disgenet.org

Genes (28):
ABCC9, ADA, ADAMTS10, ADAMTSL2, ANTXR2, ATP7A, CHD7, COL1A1, DCLRE1C, FBN1, GNPTAB, IL2RG, IL7R, KIT, LIG4, LTBP2, MAPRE2, MMP2, PDGFB, RAG1, RAG2, RMRP, SH3PXD2B, SLC45A2, SMAD4,
SMARCAD1, TUBB, UROS
